Chromophobe Renal Cell Carcinoma
Homo sapiens, DisGeNET, all sources

UMLS: C1266042
Class: Neoplastic Process

Score 0.3 or more (128):
HNF1A, HNF1B, TP53, PTEN, ERBB2, KRT7, PIK3CA, SLC2A1, TFE3, VHL, FLCN, ACHE, ACY1, ALAD, ALDH1A1, ALK, ALOX5, ALOX12B, ANXA4, APAF1, BIRC5, APRT, BCHE, CAPG, CASP2,
SCARB1, CNN2, CRABP1, CRYAB, CTSB, CTSD, DAPK1, EEF2, EPAS1, FLT1, MTOR, GJB1, GRB7, GSTM1, GSTP1, GSTT1, HARS1, HSPA9, HSPB1, HSPD1, IFNA2, IL4R, IL6, IL6R, IL13,
KCNMA1, KRT8, KRT32, L1CAM, LDHB, M6PR, MET, MITF, MUC4, NF2, OGG1, PEBP1, PAK1, PDHB, PGK1, POMC, PRCC, PTGS2, PVALB, RELA, RYR1, SFRP2, SLC5A3, SOD2, ELOC,
TGM2, TSC1, MLLT10, KDM5C, BAP1, TAGLN2, UNC5C, CRADD, TNFSF10, FPGT, INPP4B, RPL14, ADIPOQ, ZNF536, KEAP1, CUL7, NDRG1, CPQ, BTG3, AKAP13, RNF139, PDXDC1, SYNE2, PRAME, YIPF3,
PNKD, SETD2, SHANK1, LRP1B, TET2, PBRM1, PIDD1, AP5M1, FMN2, SPTBN4, AHNAK, BIRC7, LMAN2L, CARD11, SLC49A4, NAV3, ZNF765, NLRP12, ZNF804A, CSMD3, LRRK2, ASB15, DNHD1, FAAH2, OR4C13,
VMO1, MSGN1, FAM111B

Score 0.1 to 0.3 (1):
HNF1A-AS1

Score below 0.1, mostly text-mined (56):
- KIT (KIT proto-oncogene, receptor tyrosine kinase)
- S100A1 (S100 calcium binding protein A1)
- CCND1 (cyclin D1)
- HTC2 (hypertrichosis 2 (generalized, congenital))
- CD82 (CD82 molecule)
- PDCD1LG2 (programmed cell death 1 ligand 2)
- ACAT1 (acetyl-CoA acetyltransferase 1)
- ANPEP (alanyl aminopeptidase, membrane)
- KLK3 (kallikrein related peptidase 3)
- CASP3 (caspase 3)
- CAV1 (caveolin 1)
- CDH16 (cadherin 16)
- CP (ceruloplasmin)
- CLDN7 (claudin 7)
- ACE (angiotensin I converting enzyme)
- EDNRB (endothelin receptor type B)
- ELAVL2 (ELAV like RNA binding protein 2)
- ELF3 (E74 like ETS transcription factor 3)
- ENPEP (glutamyl aminopeptidase)
- ERBB4 (erb-b2 receptor tyrosine kinase 4)
- FOXI1 (forkhead box I1)
- FOLH1 (folate hydrolase 1)
- FUT4 (fucosyltransferase 4)
- GGT1 (gamma-glutamyltransferase 1)
- NR3C1 (nuclear receptor subfamily 3 group C member 1)
- HIF1A (hypoxia inducible factor 1 subunit alpha)
- HOXA9 (homeobox A9)
- ITGAV (integrin subunit alpha V)
- KLK2 (kallikrein related peptidase 2)
- LAMP1 (lysosome associated membrane protein 1)
- LEP (leptin)
- LGALS3 (galectin 3)
- MST1R (macrophage stimulating 1 receptor)
- SLC26A4 (solute carrier family 26 member 4)
- PLAG1 (PLAG1 zinc finger)
- PROS1 (protein S)
- SDC1 (syndecan 1)
- SDHB (succinate dehydrogenase complex iron sulfur subunit B)
- SLC4A1 (solute carrier family 4 member 1 (Diego blood group))
- ADAM17 (ADAM metallopeptidase domain 17)
- TWIST1 (twist family bHLH transcription factor 1)
- BSND (barttin CLCNK type accessory subunit beta)
- COX5A (cytochrome c oxidase subunit 5A)
- NAPSA (napsin A aspartic peptidase)
- NPEPPS (aminopeptidase puromycin sensitive)
- SF3B1 (splicing factor 3b subunit 1)
- SMUG1 (single-strand-selective monofunctional uracil-DNA glycosylase 1)
- PSAT1 (phosphoserine aminotransferase 1)
- SCHIP1 (schwannomin interacting protein 1)
- BHD
- ERCC6L (ERCC excision repair 6 like DNA helicase)
- HES4 (hes family bHLH transcription factor 4)
- CDC73 (cell division cycle 73)
- MIR141 (microRNA 141)
- MIR21 (microRNA 21)
- CD24 (CD24 molecule)
